Set: MP_DECREASED_MINIATURE_EXCITATORY_POSTSYNAPTIC_CURRENT_AMPLITUDE
Species: Mus musculus
Database: MSigDB 2026.2.Mm, Mammalian Phenotype Ontology
Description: decrease in the size (height or maximum displacement) of the miniature excitatory postsynaptic current wave
Exact source: MP:0014372

Members (12):
Slc17a6, Mvp, Lgi1, Lhx5as1, Bckdk, Cadps, Cacng8, Arf4, Iqsec3, Cacng4, Hgsnat, Cacng2
